# autosomal recessive sensory neuropathy with spastic paraplegia

Organism: Danio rerio
Source: Alliance of Genome Resources disease annotations
Evidence codes: IEA electronic annotation

A hereditary sensory and autonomic neuropathy that has material basis in homozygous mutation in the CCT5 gene on chromosome 5p15.2.

Associated genes (1):
- cct5 (chaperonin containing TCP1, subunit 5 (epsilon)): implicated via orthology, IEA based on CCT5 (Hsa)

Identifier: DOID:0061188
Synonyms: CCT5-RELATED DISORDER; HEREDITARY SENSORY AND AUTONOMIC NEUROPATHY WITH SPASTIC PARAPLEGIA
Parent terms: is a hereditary sensory and autonomic neuropathy; is a autosomal recessive disease; is a motor peripheral neuropathy
